Disease: hypochromic anemia
Species: Rattus norvegicus
Database: Rat Genome Database disease ontology annotations
Description: An anemia that is characterized by a decrease in the ratio of the weight of hemoglobin to the volume of the erythrocyte. As a result, the red cells have an area of central pallor which is increased in size. The leading cause is iron deficiency.
Identifier: DOID:11759
Synonyms: chloroses; chlorosis; hypochromic anemias
Parent terms: is a anemia
Child terms with annotated genes: hypochromic microcytic anemia (45)
Evidence codes: IAGP association of genotype and phenotype; ISO sequence orthology

Genes annotated directly (4):
- Yars1 (tyrosyl-tRNA synthetase 1): ISO from ClinVar PMID:25741868
- Slc11a2 (solute carrier family 11 member 2): IAGP PMID:9448300; ISO PMID:16439678; ISO PMID:9241278
- Aars1 (alanyl-tRNA synthetase 1): ISO from ClinVar PMID:25741868
- Fas (Fas cell surface death receptor): ISO from ClinVar PMID:25741868

Further genes annotated to more specific terms (44):
- Alas2 (5'-aminolevulinate synthase 2)
- App (amyloid beta precursor protein)
- Atp7a (ATPase copper transporting alpha)
- C1qa (complement C1q A chain)
- Cdk13 (cyclin-dependent kinase 13)
- Col17a1 (collagen type XVII alpha 1 chain)
- Crp (C-reactive protein)
- Cryba1 (crystallin, beta A1)
- Cst3 (cystatin C)
- Cul4b (cullin 4B)
- Echs1 (enoyl-CoA hydratase, short chain 1)
- F7 (coagulation factor VII)
- Fn1 (fibronectin 1)
- Gldc (glycine decarboxylase)
- Gnb2 (G protein subunit beta 2)
- Gpx1 (glutathione peroxidase 1)
- Gsr (glutathione-disulfide reductase)
- Hamp (hepcidin antimicrobial peptide)
- Hcfc1 (host cell factor C1)
- Hfe (homeostatic iron regulator)
- Hp (haptoglobin)
- Il6 (interleukin 6)
- Ireb2 (iron responsive element binding protein 2)
- Irx5 (iroquois homeobox 5)
- Itga2 (integrin subunit alpha 2)
- Kat5 (lysine acetyltransferase 5)
- Kras (KRAS proto-oncogene, GTPase)
- Lrp2 (LDL receptor related protein 2)
- Mb (myoglobin)
- Mpo (myeloperoxidase)
- Pla2g6 (phospholipase A2 group VI)
- Pon1 (paraoxonase 1)
- Pten (phosphatase and tensin homolog)
- Rnu6atac (RNA, U6atac small nuclear)
- Slc29a3 (solute carrier family 29 member 3)
- Slc4a1 (solute carrier family 4 member 1 (Diego blood group))
- Sod1 (superoxide dismutase 1)
- Sox5 (SRY-box transcription factor 5)
- Steap3 (STEAP3 metalloreductase)
- Tf (transferrin)
- Tfrc (transferrin receptor)
- Tmprss6 (transmembrane serine protease 6)
- Tnf (tumor necrosis factor)
- Unc93b1 (unc-93B1 regulator of TLR signaling)
